Organism: Rattus norvegicus
Source: miEAA, miRWalk GO mature

microRNAs (3):
rno-miR-132-3p rno-miR-21-5p rno-miR-494-3p

microRNA set: GO0060134 prepulse inhibition
